regulation of mesenchymal cell apoptotic process
Homo sapiens, Harmonizome dataset GO Biological Process Annotations

Any process that modulates the frequency, rate or extent of mesenchymal cell apoptotic process. (Gene Ontology, GO_2001053)

Link: http://amigo.geneontology.org/amigo/term/GO:2001053
Set type: biological process
Association: gene-biological process associations from curated gene annotations
Measurement: association by literature curation

Genes (13):
BMP7, GDF5, HIF1A, HNF1B, HOXA13, MSX1, MSX2, PAX2, PAX8, POU3F4, SHH, SOX9, TBX1
